microRNA set: Avian Leukosis
Species: Homo sapiens
Database: miEAA, miRWalk Diseases mature

microRNAs (1):
hsa-miR-155-5p
